# cfa-miR-216b

Organism: Canis lupus familiaris
Source: miRDB v6.0
Method: targets predicted by MirTarget, scored from 50 to 100; a score above 80 is most likely real

Predicted targets, score 80 to 90 (34):
BCL2L11, BOLA3, BRS3, CMAS, COMMD8, COX14, DCUN1D4, DIXDC1, FKBP6, FOXO4, GRB2, HHIP, IKZF2, LCA5, LIMA1, LRP8, MLLT3, NDFIP2, NEUROG2, PCMTD1, PIGH, RNF144A, RNF169, SACK1D, SLC33A1,
SMAD1, SMIM17, STEAP2, TBL1XR1, TMEM74, TTBK2, ZNF148, ZNF583, ZYG11B

Predicted targets, score 90 to 100 (13):
CDR2L, FAM32A, GNGT2, GPALPP1, GTF3C4, ITCH, LOC489516, PAAF1, SEC22B, STK26, TEX36, UBR5, ZNF630

Transcript models since retired from RefSeq, score 80 or more (93):
- XM_003434132
- XM_005618848
- XM_005619778
- XM_005624324
- XM_005624325
- XM_005624326
- XM_005625192
- XM_005627560
- XM_005627562
- XM_005627874
- XM_005627875
- XM_005627876
- XM_005627877
- XM_005628183
- XM_005628184
- XM_005628988
- XM_005630097
- XM_005630098
- XM_005630424
- XM_005630426
- XM_005637108
- XM_005637569
- XM_005638318
- XM_005639587
- XM_005639835
- XM_005639837
- XM_005639852
- XM_005639853
- XM_005639941
- XM_005640615
- XM_005641261
- XM_005641262
- XM_005641264
- XM_014106422
- XM_014107005
- XM_014108215
- XM_014108217
- XM_014109092
- XM_014109556
- XM_014110380
- XM_014110382
- XM_014110389
- XM_014110390
- XM_014111087
- XM_014111089
- XM_014111090
- XM_014111091
- XM_014111570
- XM_014111571
- XM_014111572
- XM_014111574
- XM_014111575
- XM_014111759
- XM_014113229
- XM_014113775
- XM_014113776
- XM_014114601
- XM_014114607
- XM_014116461
- XM_014116462
- XM_014116463
- XM_014117079
- XM_014118475
- XM_014118476
- XM_014118477
- XM_014118478
- XM_014118479
- XM_014118481
- XM_014118578
- XM_014118579
- XM_014118580
- XM_014118581
- XM_014118799
- XM_014118800
- XM_014118801
- XM_014119613
- XM_014119614
- XM_014119796
- XM_014120339
- XM_014120340
- XM_014120341
- XM_014120519
- XM_014120520
- XM_014121642
- XM_014121643
- XM_543764
- XM_543942
- XM_545140
- XM_844638
- XM_845032
- XM_845525
- XM_856844
- XM_862253
